Gene list: Granulosa Cells
Species: Homo sapiens
Database: Enrichr library PanglaoDB Augmented 2021
Set type: marker genes of a cell type
Resource: https://panglaodb.se/

Genes (112):
GLI2, KIF7, CASKIN2, CHST3, FAT1, ENAH, GLIS2, NES, RND3, P3H4, CYP19A1, SNAI2, TEAD3, DAB2IP, PTPRU, FKBP10, ADAMTS15, SIX5, MID1, RBFOX2, FOXL2, COL5A2, CPZ, NUAK1, PARVA,
MEIS3, HSD17B1, ADAMTS1, AMH, YAP1, COL4A5, PPIC, SERPINH1, SRPX, AMOTL2, FSHR, EPHA2, LAMB2, AMOTL1, HTRA1, MCAM, OBSL1, PACSIN3, PLS3, NXN, DDAH1, MAGI1, MTCL1, COL4A1, LAMB1,
AJUBA, TEAD2, GAPDH, FSTL1, HJURP, FHL1, SEZ6L2, FKBP9, LAMC1, FJX1, MATN3, COL4A2, SMARCA1, RHBDF1, LOX, FLNC, MFAP2, PTPRF, TEAD4, ARHGEF17, GNA11, EGFR, CDR2L, PCGF2, GPX8,
ADCY6, TUBB3, COL12A1, TNNI3, GPC1, BOK, STC2, CD276, CAP2, FIGN, CTTN, TENM3, PRRG1, CSPG4, GNG12, DAG1, NLGN2, TJP1, FERMT2, INHA, B4GALT2, RAI14, TEAD1, NR2F2, SYDE1,
SCARA3, FZD7, LARP6, HSD3B1, ANTXR1, GPR176, LRP4, MPDZ, EHD2, PTPN21, NCKAP1, BCAR1
